Organism: Homo sapiens
Source: Harmonizome dataset GeneRIF Biological Term Annotations
Set type: biological term
Association: gene-biological term associations from literature-supported statements describing functions of genes
Measurement: association by literature curation

Genes (53):
AGER ANGPTL2 CCL17 CCL19 CCL2 CCL21 CD28 CD44 CD83 CX3CL1 ESR1 HFE HGF HLA-DRB1 HMGB1 HSPD1 IFIH1 IFNA1 IFNB1 IL10 IL15 IL1A IL1B IL1RAPL2 IL22
IL27 IL33 IL33R IL6 KIR3DL2 LILRB1 MET MIR126 MIR206 MIR21 MMP2 MMP7 MMP9 MORC3 RIGI SAE1 SPP1 TGM2 TLR2 TLR4 TLR9 TNF TNFSF13B TRIM28 TRIM33
UBA2 VCAM1 VEGFA

Set: dermatomyositis
A myositis and is_a dermatitis that results_in inflammation located_in muscle and located_in skin. The disease may result from either a viral infection or an autoimmune reaction.. A subacute or chronic inflammatory disease of muscle and skin, marked by proximal muscle weakness and a characteristic skin rash. The illness occurs with approximately equal frequency in children and adults. The skin lesions usually take the form of a purplish rash (or less often an exfoliative dermatitis) involving the nose, cheeks, forehead, upper trunk, and arms. The disease is associated with a complement mediated intramuscular microangiopathy, leading to loss of capillaries, muscle ischemia, muscle-fiber necrosis, and perifascicular atrophy. The childhood form of this disease tends to evolve into a systemic vasculitis. Dermatomyositis may occur in association with malignant neoplasms. (From Adams et al., Principles of Neurology, 6th ed, pp1405-6) (Experimental Factor Ontology, EFO_0000398)
